Organism: Bos taurus
Source: Gene Ontology annotations
Aspect: biological process
Evidence codes: IEA electronic annotation

Genes annotated directly (1):
- GSN (gelsolin): involved in, IEA

Further genes annotated to more specific terms (8):
CD81, DAG1, FZD9, LAMA1, LRP4, MESD, MUSK, SHISA6

GO term: regulation of receptor clustering
Any process that modulates the frequency, rate or extent of receptor clustering.
Identifier: GO:1903909
Parent terms: is a regulation of protein localization to membrane
Regulates: regulates receptor clustering
Child terms with annotated genes: regulation of glutamate receptor clustering (1); negative regulation of receptor clustering (1); positive regulation of receptor clustering (6); regulation of skeletal muscle acetylcholine-gated channel clustering (6)
